# polydactyly

Organism: Homo sapiens
Source: Harmonizome dataset DISEASES Text-mining Gene-Disease Association Evidence Scores
Set type: disease
Association: gene-disease associations from automated text-mining of biomedical literature
Measurement: association by text-mining

Genes (255):
GLI3, LMBR1, MKKS, SHH, BBS1, EVC, MKS1, ZP2, BBS4, BBS2, EVC2, TMEM216, HOXD13, DYNC2H1, IFT80, BBS12, ARL6, BBS7, TTC8, TMEM67, BBS10, ALX4, BBS5, CC2D2A, HOXD11,
GLI2, CEP290, HOXD12, FGF4, NEK1, OFD1, B9D1, ARL13B, TMEM231, RNF32, GLI1, WDR35, C2CD3, WDR19, SALL1, HAND2, PTCH1, TCTN3, LZTFL1, B9D2, CFAP418, BMP4, ALX3, FGF8, AHI1,
IHH, RIMS4, KIF7, KIAA0586, NPHP1, IFT56, RNF32-DT, TBC1D32, DHCR7, MSX1, HOXA13, PIK3R2, IFT52, NOM1, BBS9, CEP70, TTC21B, DYNC2I2, UBTD2, ETV5, MSX2, IFT46, EN2, FBXW4, RPGRIP1L,
TCTN2, TCTN1, MNX1, SUGT1, INPP5E, IFT88, VPS25, PTER, TRIM32, KLF10, PLLP, CCDC122, WNT8B, TBX3, SDCCAG8, BRD4, MECOM, EBP, EIF3CL, DYNC2I1, FBXW11, ZIC3, HOXB8, SOX9, SCLT1,
LACC1, MIPOL1, COX20, PARD6B, GREM1, SALL4, GPC5, TWIST1, EIF3C, IFT172, GPC3, RAB23, TSC22D1, TULP3, HOXD10, INPP5A, DISP1, HYLS1, IFT140, NPHP3, ZNF141, EMX2, DPH5, ALDH1A2, COA8,
EXOC7, SMO, KIF3A, SOX6, GGA2, RANBP17, HNRNPU, WNT7B, MYO9A, DPH2, BARX1, CNTLN, PTCH2, AKT3, MESP1, ARHGAP6, KIFC3, TBX2, NBAS, SIX6, GDF5, CTC1, GPC4, EPHA7, HTR6,
ZIC2, UBR1, DLG3, ETV4, NHEJ1, INTU, GPC6, LPAR6, FOXRED1, SUFU, PRICKLE2, FKBP8, NOTCH1, INVS, COG6, GMFB, SOSTDC1, FOXM1, EN1, FBXO8, CFC1, DIAPH3, EHD1, BBOX1, EFNB1,
FGF19, HOXB6, DPH1, GRIP1, FGF1, TBX5, PAPSS2, ROR2, ARL3, ELSPBP1, NOG, SIX3, ASAP1, PDE6D, NODAL, CCDC62, PAX1, WNT16, FGF10, CDKN1C, LCA5, HCCS, CENPC, WDHD1, PITX1,
YWHAH, DKK1, ZBTB16, FRAS1, BRWD1, ACD, DPP6, PIK3CA, FGFR2, MCHR1, SOX5, HIVEP3, ZFPM2, CENPE, MYO7A, RBP2, DMRT1, CCM2, AFP, IGF2, SPRED1, BMP2, RUNX2, PPL, CKAP2,
COL9A2, ALDOB, ADD2, ARX, NEO1, TRPS1, TLX3, WNT7A, BMP7, FLOT1, HOXB7, RFX1, WNT10B, ALDH3A2, AGO2, EPHB3, PDGFC, ZFPM1, FOXD3, PAX9, PCDH15, SAR1A, CRABP2, RAP2B, RASA3,
FMN1, RAB1B, THEM4, LSS, DRD1
